Organism: Homo sapiens
Source: ChEA3 tissue library, osteoblast
Content: genes co-expressed with the factor in samples of this tissue

Co-expressed genes (300):
ATAD2B, BMPR1A, ANKRD13C, ZNF776, MYO1E, MED13, DOP1A, EBLN2, VPS54, NF1, ARHGEF12, USP34, ZNF800, RALGAPA1, SCAF11, BMS1P2, TRAPPC11, USP38, FRS2, B3GALNT2, CDH11, TEX35, VPS13B, ZNF17, PHF20L1,
SETX, ZBTB10, TRIM33, TECRL, SPAST, SHPRH, LASP1NB, MON2, TRAPPC8, HECTD1, UBR2, ZYG11B, LPP, TRIM13, XRN1, ANKRD18EP, TAOK1, USP9X, USP45, MAN1A2, CSPP1, CAPN7, LMBR1, RANBP2, ZNF615,
UBE4A, FBXO3, HYCC2, ZNF81, BNIP2, NOTCH2, DENND2C, DGKH, ELK4, APPBP2, SMAD4, MAP2K4, LPGAT1, SLC30A7, ATF2, ZNF772, ZNF225, RBM12, FARP2, MYNN, GXYLT2, PDE5A, ZNF529, ZNF398, UBXN7,
DMXL1, ATG2B, BCLAF3, PGBD2, MIB1, OR2C3, TNKS2, SNX14, ZSCAN23, ZMYM5, ARMCX5, DDX6, ZMYM4, AC092881.1, ZNF624, RP11-113D6.10, PIKFYVE, ZNF708, THADA, ZBTB33, ZNF491, RP11-484L7.2, COG3, MORC3, MBNL1,
DAAM1, VGLL3, THUMPD1, SOS2, OTULIN, SERAC1, PDZD8, LNPEP, SKIC3, OPRM1, DNAJB14, NHLRC2, ZNF12, SGMS2, RNF180, FHIP2A, USP15, TGFBR1, BPTF, CPSF2, ZBTB11, RIPK1, BLTP1, CFAP97, SNTB2,
DCAF10, ZRANB1, BRD10, ZNF638, ZFAND4, ZNF148, SCAF8, ATP11B, RBMS3, ZNF354C, TET2, RB1CC1, SYDE2, CPLANE1, HELZ, CD160, PEAK1, BMS1P4, S100PBP, ZC3H11A, RNF19A, DENND1B, SNX13, UBR5, IDE,
RAB3GAP1, SNX30, ZNF623, ACAP2, TPP2, PARGP1, VWA8, XPR1, ITCH, JMY, GNAQ, GOLGA2P11, KMT2C, LATS1, WDR7, ZNF197, KIAA1586, MIER1, DPP8, N4BP2, ZNF441, DPY19L1P1, EPC1, TMEM106B, FBXW11,
NAA30, SCYL2, GPR83, SNRK, MARCHF7, ULK2, TDRD3, PLEKHM3, GSK3B, RAB30, ZBED6, VPS50, PIK3C2A, ANKIB1, ZMYM2, ZNF436, ASH1L, FNDC3B, PTAR1, LINS1, ETAA1, STAM2, CYP46A1, CFL1P1, FAM185A,
PUS7L, NUFIP2, CAMSAP2, ZXDB, GAPVD1, ZC3H14, SMG1, TBC1D12, ZNF614, SEC31A, ZFYVE16, MFAP3, SLC38A2, RP11-274B21.1, RBM12B, DICER1, AKAP9, ZNF566, USP24, CAND1, SENP6, ITSN2, HOOK3, AC006042.8, DDI2,
AHR, ZNF33A, WASHC4, INO80D, RO60, TRIM4, VPS13D, PRKCI, BRWD1, PDS5A, MICU3, SPG11, ZNF134, MID2, ZNF221, PALS2, ANKRD50, ZNF484, SETD2, NCOA2, ARFGEF1, CENPC, ZNF549, ZNF652, ERCC6L2,
CCDC144BP, COP1, ZKSCAN8, ATM, DCAF17, CD180, PPP1R2, RNF139, BRAF, GOLM2, SLC30A4, SLC35F4, CMTM6, ZSCAN31, ZNF606, EPS15, FZD7, RSPRY1, LARP1B, PP2D1, TBC1D19, CACUL1, ADGB, RNF217, BAZ2B,
DPY19L3, PLG, TTC34, RC3H2, RP11-64D22.1, UBR3, FER, LCA5, KDM5A, RP11-462D18.2, ZNF570, ARHGAP12, EFCAB6, ZBTB37, TTBK2, ATMIN, ZNF805, ZNF782, PEX1, KDM5B, TAS2R14, ALPK2, KMT5B, ZBTB5, MFN1

Transcription factor: ZNF548 (zinc finger protein 548)
